Gene set: GOMF_TRANSMEMBRANE_RECEPTOR_PROTEIN_TYROSINE_KINASE_ACTIVATOR_ACTIVITY
Species: Homo sapiens
Database: MSigDB 2026.2.Hs, GO molecular function
Description: transmembrane receptor protein tyrosine kinase activator activity
Exact source: GO:0030297

Members (14):
AGRN, ANGPT4, AREG, BTC, DGKQ, EFNA5, EGF, EREG, GREM1, HBEGF, NGF, NRG1, NRG3, VEGFA
